Organism: Homo sapiens
Source: DSigDB
Evidence: ChEMBL activity

Targets (8):
- ADRB1 (adrenoceptor beta 1)
- ADRB2 (adrenoceptor beta 2)
- CYP1A2 (cytochrome P450 family 1 subfamily A member 2)
- CYP2C19 (cytochrome P450 family 2 subfamily C member 19)
- CYP2C9 (cytochrome P450 family 2 subfamily C member 9)
- CYP2D6 (cytochrome P450 family 2 subfamily D member 6 (gene/pseudogene))
- CYP3A4 (cytochrome P450 family 3 subfamily A member 4)
- EHMT2 (euchromatic histone lysine methyltransferase 2): Potency 3162.3 nM

Compound: propranolol
